L6 vertebral pre-cartilage condensation
Mus musculus, Alliance of Genome Resources curated wild-type expression

Identifier: EMAPA:19355
Parent terms: part of lumbar vertebral pre-cartilage condensation
Aspect: anatomical structure

Genes expressed here (1):
- Hoxb6 (homeobox B6): (TS19, RNA in situ) PMID:8104549
